Organism: Caenorhabditis elegans
Source: WormBase phenotype annotations

Genes whose perturbation gives this phenotype (1):
- eat-8: (allele) WB:WBVar00000052

Phenotype: pharyngeal pumps brief
The time interval of the stereotyped sequence of muscle contractions by individual pharyngeal muscles that act to draw food into the pharynx is shorter compared to that observed in control (Wormatlas).
Identifier: WBPhenotype:0000333
Parent terms: is a pharyngeal pumping rate variant
